microRNA set: regulation of protein exit from endoplasmic reticulum (GO:0070861)
Species: Homo sapiens
Database: miEAA, GO Annotations indirect mature

microRNAs (8):
hsa-miR-128-3p, hsa-miR-186-5p, hsa-miR-193b-3p, hsa-miR-3133, hsa-miR-4422, hsa-miR-5197-3p, hsa-miR-6835-3p, hsa-miR-9-3p
